Organism: Mus musculus
Source: RegNetwork

Targets (1):
Crx

Regulator: Nr2e3 (nuclear receptor subfamily 2, group E, member 3)
